# L-arginine transmembrane transporter activity

Organism: Escherichia coli K-12
Source: Gene Ontology annotations
Aspect: molecular function
Evidence codes: IEA electronic annotation; IEP expression pattern; IMP mutant phenotype; NAS non-traceable author statement

Enables the transfer of L-arginine from one side of a membrane to the other.

Genes annotated directly (1):
- argO (L-arginine exporter): enables, IEP PMID:15150242; IMP PMID:15150242; IEA

Complexes and other annotated entities (2):
- Arginine ABC transporter complex, artI variant: enables, NAS PMID:8801422
- Arginine ABC transporter complex, artJ variant: enables, NAS PMID:8801422

Identifier: GO:0061459
Synonyms: arginine transmembrane transporter activity; L-arginine transporter activity
Parent terms: is a basic amino acid transmembrane transporter activity; is a L-amino acid transmembrane transporter activity
